PD225598
Homo sapiens, Probes & Drugs

Targets (6):
- CYP1A2 (cytochrome P450 family 1 subfamily A member 2): biochemical pActivity 5.6
- CYP2C19 (cytochrome P450 family 2 subfamily C member 19): biochemical pActivity 5.7
- CYP2C9 (cytochrome P450 family 2 subfamily C member 9): biochemical pActivity 5.0
- CYP3A4 (cytochrome P450 family 3 subfamily A member 4): biochemical pActivity 5.0
- MAPT (microtubule associated protein tau): biochemical pActivity 5.95
- NPSR1 (neuropeptide S receptor 1): biochemical pActivity 4.9
